SUP-T1
Homo sapiens, Harmonizome dataset COSMIC Cell Line Gene CNV Profiles

Human T cell lymphoma cell line; established from the pleural effusion of an 8-year-old boy with T-lymphoblastic lymphoma in relapse. (BRENDA Tissue and Enzyme Source Ontology, BTO_0003582)

Set type: cell line
Association: gene-cell line associations by copy number variation of gene across cell lines
Measurement: copy number variation by microarray

Low copy number (11):
OR10G2, OR4E2, TRAV12-1, TRAV20, TRD, PRSS1, TRA, TRGC2, TRAC, TRDC, TARP
